# GATA3_MCF-7_hg19_4

Organism: Homo sapiens
Source: Harmonizome dataset ENCODE Transcription Factor Binding Site Profiles
Set type: transcription factor binding site profile
Association: gene-transcription factor binding site profile associations by binding of transcription factor near transcription start site of gene in cell line
Measurement: transcription factor DNA-binding by ChIP-seq

Genes (329):
AAGAB, ABCA10, ABCA12, ABCC11, ACOT2, ACP1, ADARB1, AGFG2, AGR2, AGR3, AHCY, AHSA1, ALDH3B2, ANKRD30BL, ANXA3, ANXA6, ANXA9, APPBP2, ARHGAP12, ARHGAP32, ARHGAP35, ARHGEF6, ARNT, ATG14, ATP23,
ATP6V0A2, ATP8B4, ATRAID, B3GALT5-AS1, B3GNT6, B4GALNT3, BATF, BCAP29, BCL7C, BNC1, BOK, BRD3, BRIP1, BRWD1, C1orf162, C1QTNF6, C6orf120, CA12, CACYBP, CASD1, CATSPER3, CCDC159, CDH26, CDHR1, CEACAM22P,
CELA2A, CENPA, CFAP210, CFAP90, CHPT1, CIPC, CLIP1, CNOT11, COLEC12, COX11, CRIP1, CRNDE, CTF1, CXCL9, CYP27B1, CYP3A43, CYP4F8, DAP3, DBR1, DCAF4, DCTN1, DCUN1D5, DDI2, DNAJC5B, DNMBP,
DOP1B, DPY19L2P1, DSCAM-AS1, DTNA, DUSP2, EFCAB10, EFCAB14, EIF2B5, ELAPOR1, ELOVL2, EML5, EPPK1, ERAP2, ERLN, ESPNP, ESR1, EVI2A, F7, FAHD1, FAM234B, FAM32A, FANK1, FBXO43, FFAR2, FILIP1L,
FMN1, FMO9P, FOXA1, FOXJ3, FRS2, GABPB1-IT1, GALNT12, GLG1, GMFB, GPRC5A, GREB1, GSTP1, GTSF1L, H3C3, HABP2, HAGH, HAT1, HEATR4, HELB, HINT1, HIVEP1, HMGA1P7, HYAL4, IFT43, IGSF3,
IL22RA2, IL38, INO80, IQCH, IQCK, ITGA2, IVNS1ABP, KCNJ13, KDM2A, KLC1, KLHL28, KLHL5, KLRF2, KMT5C, KNOP1, KRT24, KRTAP3-2, KTN1, KTN1-AS1, LARP4, LATS1, LEO1, LGALS8, LINC00273, LINC00323,
LINC00862, LINC01555, LINC02913, LOC100128361, LOC100130264, LOC100130880, LOC285627, LOC647323, LOC90246, LRBA, LRIG2, LRRD1, LSMEM1, MAPK10, MBOAT2, MDH1, MFAP4, MGP, MIDEAS, MINDY1, MIOS, MIR21, MIR3122, MIR345, MIR3654,
MIR3664, MIR4251, MIR4252, MIR4429, MIR4450, MIR4471, MIR4472-2, MIR4648, MIR4698, MIR548AD, MIR548W, MIR563, MIR630, MIR759, MIR762, MLLT10P1, MRFAP1, MRPL30, MS4A7, MSX2, MYO6, NAALADL2, NBN, NCOA3, NEMF,
NIPAL2, NIPSNAP1, NPNT, NR2F2, NRAS, ODR4, PA2G4P4, PABPC4L, PATJ, PDE3B, PDZD7, PDZK1, PEX13, PEX26, PHF13, PHLPP2, PHOSPHO2, PHOSPHO2-KLHL23, PIGP, PIK3C2G, PIK3CA, PIWIL3, PLD1, PLS1, PPARD,
PRDM4, PRPF38B, PRPS1, PRRC1, PRSS41, PRUNE1, PSMA1, PSMD6, PSMG1, PTGR1, PTGR2, PTPN21, PTPN22, PTRH2, RAD23B, RANBP2, RASAL1, RASSF3, RBL2, RDH16, RDX, RFESD, RHBG, RHOD, ROPN1B,
S100A11, SALL4, SASH1, SCARNA6, SCMH1, SEMA3C, SEPSECS, SERP1, SERPINA3, SFXN3, SGK3, SH3GLB2, SH3YL1, SHTN1, SIGLEC5, SLC13A2, SLC25A24, SLC25A29, SLC35D1, SLC37A3, SLC45A4, SLC52A3, SLITRK6, SNORA11B, SNORD114-1,
SNORD114-2, SNORD114-3, SNORD45B, SNRNP200, SNX13, SRI, SSR4P1, ST6GALNAC1, STS, STXBP4, SULF2, SULT2B1, SYDE2, SYF2, SYTL5, TANC2, TAS2R13, TBC1D12, TBK1, TFF1, TGFB2, TGOLN2, THAP3, TJP1, TMEM121,
TMEM205, TMEM229A, TMPRSS11F, TOGARAM1, TPD52L1, TPR, TRIQK, TRPS1, TTC3, UGT2B15, USP10, USP25, VEPH1, VIPAS39, VMP1, WDPCP, WDR27, WDR74, WWP1, YLPM1, YY1AP1, ZFPM1, ZG16B, ZMYND11, ZNF227,
ZNF281, ZNF410, ZNG1C, ZNG1E
